DEFB128 (Homo sapiens): relations recorded in curated interaction databases

DEFB128 interacts with FAM209A (IntAct/BioGRID) [PMID 32296183].